Organism: Macaca mulatta
Source: Gene Ontology annotations
Aspect: molecular function
Evidence codes: IEA electronic annotation; ISS sequence or structural similarity

Genes annotated directly (5):
- CHRNA7 (cholinergic receptor nicotinic alpha 7 subunit): enables, IEA; ISS
- EPHX2 (epoxide hydrolase 2): enables, IEA
- TMEM181 (transmembrane protein 181): enables, IEA
- A4GALT (alpha 1,4-galactosyltransferase): enables, IEA
- ALB (albumin): enables, IEA; ISS

GO term: toxic substance binding
Binding to a toxic substance, a poisonous substance that causes damage to biological systems.
Identifier: GO:0015643
Parent terms: is a binding
